Organism: Dictyostelium discoideum
Source: Gene Ontology annotations
Aspect: biological process
Evidence codes: IBA biological aspect of ancestor; IEA electronic annotation

Genes annotated directly (2):
- vps28 (vacuolar protein sorting 28 family protein): involved in, IEA
- vps36 (vacuolar protein sorting 36): involved in, IEA

Genes annotated directly: involved in, IBA (4):
- vps24 (SNF7 family protein)
- vps2A (SNF7 family protein)
- vps2B (SNF7 family protein)
- vps46 (SNF7 family protein)

Further genes annotated to more specific terms (10):
- alxA (ALG-2 interacting protein X)
- DG1039 (MPN/PAD-1 domain-containing protein)
- prpf4B (DYRK family protein kinase)
- tom1 (GAT domain-containing protein)
- vps20 (SNF7 family protein)
- vps22 (EAP30 family protein)
- vps25 (vacuolar protein sorting 25)
- vps32 (SNF7 family protein)
- vps60 (SNF7 family protein)
- vta1 (hypothetical protein)

GO term: endosome transport via multivesicular body sorting pathway
The directed movement of substances from endosomes to lysosomes or vacuoles by a pathway in which molecules are sorted into multivesicular bodies, which then fuse with the target compartment.
Identifier: GO:0032509
Synonyms: endosome transport via MVB sorting pathway
Parent terms: is a endosomal transport; is a multivesicular body sorting pathway
Child terms with annotated genes: endosome to lysosome transport via multivesicular body sorting pathway (1); late endosome to vacuole transport via multivesicular body sorting pathway (11)
